Organism: Danio rerio
Source: Alliance of Genome Resources disease annotations
Evidence codes: IEA electronic annotation

Associated genes (1):
- mpz (myelin protein zero): implicated via orthology, IEA based on MPZ (Hsa)

Disease: Charcot-Marie-Tooth disease type 2I
A Charcot-Marie-Tooth disease type 2 that has material basis in heterozygous mutation in the myelin protein-zero gene (MPZ) on chromosome 1q23.
Identifier: DOID:0110158
Synonyms: Charcot-Marie-Tooth disease, axonal, autosomal dominant, type 2I; Charcot-Marie-Tooth disease, axonal, type 2I; Charcot-Marie-Tooth neuropathy, axonal, type 2I; Charcot-Marie-Tooth neuropathy, type 2I; CMT 2I; CMT2I
Parent terms: is a Charcot-Marie-Tooth disease type 2; is a autosomal dominant disease
